Organism: Homo sapiens
Source: Harmonizome dataset GeneRIF Biological Term Annotations
Set type: biological term
Association: gene-biological term associations from literature-supported statements describing functions of genes
Measurement: association by literature curation

Genes (12):
- ABCB1 (ATP binding cassette subfamily B member 1)
- ABCG2 (ATP binding cassette subfamily G member 2 (JR blood group))
- CACNA1A (calcium voltage-gated channel subunit alpha1 A)
- CXCL8 (C-X-C motif chemokine ligand 8)
- CYP3A5 (cytochrome P450 family 3 subfamily A member 5)
- ENO2 (enolase 2)
- IL10 (interleukin 10)
- NAMPT (nicotinamide phosphoribosyltransferase)
- OTC (ornithine transcarbamylase)
- RETN (resistin)
- S100B (S100 calcium binding protein B)
- VEGFA (vascular endothelial growth factor A)

Set: coma
Complete absence of wakefulness and content of conscience, which manifests itself as a lack of response to any kind of external stimuli. (Human Phenotype Ontology, HP_0001259)
